# developmental and epileptic encephalopathy 75

Organism: Xenopus laevis
Source: Alliance of Genome Resources disease annotations
Evidence codes: IEA electronic annotation

A developmental and epileptic encephalopathy characterized by onset in the first months of life of severe refractory seizures, multifocal spikes and hypsarrhythmia on EEG, severely impaired intellectual development with inability to walk, absent speech, and hypotonia with axial hyperreflexia that has material basis in homozygous or compound heterozygous mutation in the PARS2 gene on chromosome 1p32.3.

Associated genes (1):
- pars2.L (prolyl-tRNA synthetase 2, mitochondrial L homeolog): implicated via orthology, IEA based on PARS2 (Hsa)

Identifier: DOID:0112211
Synonyms: DEE75; early infantile epileptic encephalopathy 75; EIEE75; PARS2-RELATED CONDITION
Parent terms: is a early infantile epileptic encephalopathy; is a autosomal recessive disease; is a developmental and epileptic encephalopathy
